Laryngostenosis
Homo sapiens, Enrichr library DisGeNET

Set type: genes associated with a disease
Resource: https://www.disgenet.org

Genes (9):
- LAMA3 (laminin subunit alpha 3)
- LAMB3 (laminin subunit beta 3)
- LAMC2 (laminin subunit gamma 2)
- FRAS1 (Fraser extracellular matrix complex subunit 1)
- GRIP1 (glutamate receptor interacting protein 1)
- KIF22 (kinesin family member 22)
- FLNB (filamin B)
- HOXD13 (homeobox D13)
- FREM2 (FRAS1 related extracellular matrix 2)
